Organism: Homo sapiens
Source: Harmonizome dataset GO Cellular Component Annotations 2023
Set type: cellular component
Association: gene-cellular component associations from curated gene annotations
Measurement: association by literature curation

Genes (9):
AKAP6, CASQ2, JPH1, JPH2, JPH3, JPH4, RYR1, RYR2, TRDN

Gene list: junctional sarcoplasmic reticulum membrane
The part of the sarcoplasmic reticulum membrane that contains calcium release channels, is devoted to calcium release and is juxtaposed to transverse tubule membrane. The junctional sarcoplasmic reticulum membrane consists of the junctional region of the terminal cisterna membrane. (Gene Ontology, GO_0014701)
Link: http://amigo.geneontology.org/amigo/term/GO:0014701
